Organism: Drosophila melanogaster
Source: Gene Ontology annotations
Aspect: biological process
Evidence codes: ISS sequence or structural similarity

Genes annotated directly (3):
- CG2616 (uncharacterized protein): involved in, ISS PMID:37759714
- Shawn (shawn): involved in, ISS PMID:37759714
- Tyler (tyler): involved in, ISS

GO term: glutathione import into mitochondrion
The process in which glutathione is transported from the cytosol into the mitochondrial matrix.
Identifier: GO:0160007
Parent terms: is a glutathione transmembrane transport
